# MutLbeta complex

Organism: Bos taurus
Source: Gene Ontology annotations
Aspect: cellular component
Evidence codes: IEA electronic annotation

A heterodimer involved in the recognition of base-base and small insertion/deletion mismatches. In human the complex consists of two subunits, MLH1 and PMS1.

Genes annotated directly (1):
- MLH1 (mutL homolog 1): part of, IEA

Identifier: GO:0032390
Synonyms: MLH1/PMS1 complex
Parent terms: is a mismatch repair complex; is a nuclear protein-containing complex
